GO term: positive regulation of heart rate involved in baroreceptor response to decreased systemic arterial blood pressure
Species: Mus musculus
Database: Gene Ontology annotations
Description: Any process that activates, maintains or increases the frequency, rate or extent of heart contraction as a result of the baroreceptor response to decreased blood pressure.
Identifier: GO:0001988
Synonyms: positive control of heart contraction rate in baroreceptor response to decreased blood pressure; positive regulation of cardiac contraction rate in baroreceptor response to decreased blood pressure; up regulation of heart contraction rate in baroreceptor response to decreased blood pressure; up-regulation of heart contraction rate in baroreceptor response to decreased blood pressure; upregulation of heart contraction rate in baroreceptor response to decreased blood pressure
Parent terms: is a positive regulation of heart rate; part of baroreceptor response to decreased systemic arterial blood pressure
Aspect: biological process
Evidence codes: IMP mutant phenotype

Genes annotated directly (1):
- Chrna7 (cholinergic receptor, nicotinic, alpha polypeptide 7): acts upstream of or within, IMP PMID:10942027
